# lung disease

Organism: Homo sapiens
Source: Harmonizome dataset GAD Gene-Disease Associations
Set type: disease
Association: gene-disease associations curated from genetic association studies
Measurement: genetic association by data aggregation from genome-wide association and other genetic association studies

A lower respiratory tract disease in which the function of the lungs is adversely affected by narrowing or blockage of the airways resulting in poor air flow, a loss of elasticity in the lungs that produces a decrease in the total volume of air that the lungs are able to hold, and clotting, scarring, or inflammation of the blood vessels that affect the ability of the lungs to take up oxygen and to release carbon dioxide. (Human Disease Ontology, DOID_850)

Genes (3):
CFTR, SFTPC, ABCA3
